Gene list: Idiopathic Hypercalciuria
Species: Homo sapiens
Database: Harmonizome dataset DisGeNET Gene-Disease Associations
Link: https://www.disgenet.org/browser/0/1/0/C0543800
Set type: disease
Association: gene-disease associations curated from genetic association studies
Measurement: genetic association by data aggregation from genome-wide association and other genetic association studies

Genes (20):
ADCY10, AMBP, APRT, BEST1, BMP2, CASR, CLC, CLCN5, CLDN14, DMD, MFAP1, PTH, SLC12A1, SLC12A3, SPP1, TGFB1, TNFRSF11B, TRPV5, UMOD, VDR
